Organism: Mus musculus
Source: MSigDB 2026.2.Mm, Mammalian Phenotype Ontology

Members (9):
- Akap13 (A kinase anchor protein 13)
- Arhgap17 (Rho GTPase activating protein 17)
- Card11 (caspase recruitment domain family, member 11)
- Cd79a (CD79A antigen (immunoglobulin-associated alpha))
- Eps15 (EGFR pathway substrate 15)
- Pik3cd (phosphatidylinositol-4,5-bisphosphate 3-kinase catalytic subunit delta)
- Ppic (peptidylprolyl isomerase C)
- Ptpn22 (protein tyrosine phosphatase, non-receptor type 22 (lymphoid))
- Son (Son DNA binding protein)

Set: MP_INCREASED_TRANSITIONAL_STAGE_T1_B_CELL_NUMBER
greater number of a type of transitional stage B cell that migrates from the bone marrow into the peripheral circulation, and finally to the spleen; this cell type has the phenotype surface IgM-positive, surface IgD-negative, CD21-negative, CD23-negative, and CD62L-negative
Exact source: MP:0009922
